# NONHSAG010090

Organism: Homo sapiens
Source: miEAA, NPInter mature

microRNAs (2):
hsa-miR-329-3p hsa-miR-362-5p
